Organism: Gallus gallus
Source: miEAA, miRTarBase mature

microRNAs (1):
gga-miR-130a-3p

microRNA set: HOXA3
